heme transmembrane transporter activity (GO:0015232)
Homo sapiens, miEAA, GO Annotations indirect mature

microRNAs (265):
hsa-let-7c-3p, hsa-miR-1-3p, hsa-miR-10a-5p, hsa-miR-10b-5p, hsa-miR-1183, hsa-miR-1199-3p, hsa-miR-1224-3p, hsa-miR-1226-5p, hsa-miR-1229-3p, hsa-miR-1238-5p, hsa-miR-1245b-3p, hsa-miR-125a-3p, hsa-miR-1262, hsa-miR-1273h-3p, hsa-miR-129-5p, hsa-miR-1292-3p, hsa-miR-1304-5p, hsa-miR-130a-3p, hsa-miR-130b-3p, hsa-miR-1343-5p, hsa-miR-138-1-3p, hsa-miR-142-3p, hsa-miR-1468-3p, hsa-miR-147a, hsa-miR-148b-3p,
hsa-miR-150-5p, hsa-miR-16-5p, hsa-miR-17-3p, hsa-miR-1827, hsa-miR-185-3p, hsa-miR-185-5p, hsa-miR-188-5p, hsa-miR-18a-3p, hsa-miR-1909-5p, hsa-miR-1914-3p, hsa-miR-192-5p, hsa-miR-193b-5p, hsa-miR-195-5p, hsa-miR-1973, hsa-miR-19a-3p, hsa-miR-19b-3p, hsa-miR-203b-3p, hsa-miR-215-5p, hsa-miR-217-5p, hsa-miR-223-5p, hsa-miR-2467-3p, hsa-miR-25-5p, hsa-miR-26a-5p, hsa-miR-297, hsa-miR-301a-3p,
hsa-miR-301b-3p, hsa-miR-302c-5p, hsa-miR-30c-1-3p, hsa-miR-30c-2-3p, hsa-miR-3121-5p, hsa-miR-3127-3p, hsa-miR-3136-5p, hsa-miR-3137, hsa-miR-3143, hsa-miR-3150a-3p, hsa-miR-3152-3p, hsa-miR-3157-5p, hsa-miR-3166, hsa-miR-3170, hsa-miR-3175, hsa-miR-3179, hsa-miR-3184-5p, hsa-miR-3190-5p, hsa-miR-3192-5p, hsa-miR-3202, hsa-miR-339-5p, hsa-miR-3606-3p, hsa-miR-3613-5p, hsa-miR-3622a-3p, hsa-miR-3622b-3p,
hsa-miR-3651, hsa-miR-3663-5p, hsa-miR-3666, hsa-miR-3672, hsa-miR-3682-5p, hsa-miR-378a-5p, hsa-miR-3924, hsa-miR-3926, hsa-miR-3929, hsa-miR-3934-5p, hsa-miR-411-5p, hsa-miR-423-5p, hsa-miR-4252, hsa-miR-4254, hsa-miR-4265, hsa-miR-4269, hsa-miR-4295, hsa-miR-4296, hsa-miR-4297, hsa-miR-4306, hsa-miR-4308, hsa-miR-4322, hsa-miR-4323, hsa-miR-4327, hsa-miR-4421,
hsa-miR-4439, hsa-miR-4470, hsa-miR-4478, hsa-miR-4485-5p, hsa-miR-4495, hsa-miR-449b-3p, hsa-miR-4511, hsa-miR-4514, hsa-miR-4524a-3p, hsa-miR-4537, hsa-miR-454-3p, hsa-miR-4635, hsa-miR-4643, hsa-miR-4644, hsa-miR-4649-3p, hsa-miR-4658, hsa-miR-4666b, hsa-miR-4675, hsa-miR-4680-5p, hsa-miR-4684-5p, hsa-miR-4692, hsa-miR-4695-5p, hsa-miR-4698, hsa-miR-4701-3p, hsa-miR-4713-5p,
hsa-miR-4716-3p, hsa-miR-4722-5p, hsa-miR-4723-5p, hsa-miR-4741, hsa-miR-4742-5p, hsa-miR-4747-5p, hsa-miR-4758-3p, hsa-miR-4758-5p, hsa-miR-4762-5p, hsa-miR-4766-5p, hsa-miR-4768-3p, hsa-miR-4771, hsa-miR-4781-3p, hsa-miR-4786-5p, hsa-miR-4793-3p, hsa-miR-4803, hsa-miR-485-5p, hsa-miR-491-5p, hsa-miR-499b-5p, hsa-miR-5002-3p, hsa-miR-508-5p, hsa-miR-513a-3p, hsa-miR-513c-3p, hsa-miR-518a-5p, hsa-miR-5194,
hsa-miR-5196-5p, hsa-miR-527, hsa-miR-548a-3p, hsa-miR-548ag, hsa-miR-548ai, hsa-miR-548aj-5p, hsa-miR-548ar-3p, hsa-miR-548as-3p, hsa-miR-548av-5p, hsa-miR-548aw, hsa-miR-548az-3p, hsa-miR-548ba, hsa-miR-548e-3p, hsa-miR-548f-3p, hsa-miR-548f-5p, hsa-miR-548g-5p, hsa-miR-548k, hsa-miR-548n, hsa-miR-548s, hsa-miR-548x-5p, hsa-miR-5581-5p, hsa-miR-5582-3p, hsa-miR-561-3p, hsa-miR-567, hsa-miR-5692a,
hsa-miR-5698, hsa-miR-5699-3p, hsa-miR-570-5p, hsa-miR-574-5p, hsa-miR-580-3p, hsa-miR-593-3p, hsa-miR-605-5p, hsa-miR-610, hsa-miR-6131, hsa-miR-627-5p, hsa-miR-629-3p, hsa-miR-634, hsa-miR-640, hsa-miR-6510-5p, hsa-miR-6512-3p, hsa-miR-661, hsa-miR-665, hsa-miR-6715b-5p, hsa-miR-6720-5p, hsa-miR-6731-5p, hsa-miR-6732-3p, hsa-miR-6734-5p, hsa-miR-6736-5p, hsa-miR-6738-5p, hsa-miR-6748-5p,
hsa-miR-6749-3p, hsa-miR-6756-3p, hsa-miR-6759-5p, hsa-miR-6763-5p, hsa-miR-6788-5p, hsa-miR-6790-3p, hsa-miR-6790-5p, hsa-miR-6793-3p, hsa-miR-6793-5p, hsa-miR-6794-5p, hsa-miR-6796-5p, hsa-miR-6805-5p, hsa-miR-6807-3p, hsa-miR-6808-5p, hsa-miR-6814-5p, hsa-miR-6818-3p, hsa-miR-6818-5p, hsa-miR-6819-3p, hsa-miR-6820-5p, hsa-miR-6821-3p, hsa-miR-6825-5p, hsa-miR-6832-3p, hsa-miR-6832-5p, hsa-miR-6834-5p, hsa-miR-6840-3p,
hsa-miR-6844, hsa-miR-6846-5p, hsa-miR-6848-5p, hsa-miR-6849-3p, hsa-miR-6855-5p, hsa-miR-6864-3p, hsa-miR-6867-3p, hsa-miR-6867-5p, hsa-miR-6869-5p, hsa-miR-6870-5p, hsa-miR-6877-3p, hsa-miR-6878-5p, hsa-miR-6880-3p, hsa-miR-6884-5p, hsa-miR-6890-5p, hsa-miR-6893-5p, hsa-miR-6895-3p, hsa-miR-6895-5p, hsa-miR-7111-5p, hsa-miR-7158-3p, hsa-miR-7160-5p, hsa-miR-764, hsa-miR-766-3p, hsa-miR-7703, hsa-miR-8054,
hsa-miR-8055, hsa-miR-8081, hsa-miR-8085, hsa-miR-8485, hsa-miR-873-3p, hsa-miR-877-3p, hsa-miR-888-5p, hsa-miR-924, hsa-miR-935, hsa-miR-937-5p, hsa-miR-939-5p, hsa-miR-940, hsa-miR-942-3p, hsa-miR-943, hsa-miR-98-5p
